acrosome reaction
Bos taurus, Gene Ontology annotations

The discharge, by sperm, of a single, anterior secretory granule following the sperm's attachment to the zona pellucida of the oocyte. The process begins with the fusion of the outer acrosomal membrane with the sperm plasma membrane and ends with the exocytosis of the acrosomal contents into the zona pellucida.

Identifier: GO:0007340
Parent terms: is a reproductive process; part of single fertilization
Child terms with annotated genes: membrane fusion involved in acrosome reaction (1); acrosomal vesicle exocytosis (3)
Aspect: biological process
Evidence codes: IBA biological aspect of ancestor; IEA electronic annotation; IMP mutant phenotype; ISS sequence or structural similarity

Genes annotated directly (5):
- AGT (angiotensinogen): involved in, IMP PMID:9688878
- GARIN1B (golgi associated RAB2 interactor 1B): involved in, ISS
- PRND (prion like protein doppel): involved in, ISS
- SPESP1 (sperm equatorial segment protein 1): involved in, IEA; IBA
- SYT8 (synaptotagmin 8): involved in, IEA

Genes annotated directly: involved in, IBA (4):
TNP2, IFTAP, TRIM36, ACR

Further genes annotated to more specific terms (4):
RIMS1, EQTN, FER1L5, RAB3A
